Factor: Elk1 (ETS transcription factor ELK1)
Species: Mus musculus
Database: ChIP-Atlas target genes
Method: ChIP-seq peaks within 1 kb of the transcription start site, averaged over public experiments; at most 1,000 genes are listed

Genes ranked by mean peak score (1000):
Oasl1, Asmt, Egr1, Nr4a1, Mdm2, Cwc22, Tada3, Arpc4, Pomp, Sft2d1, Mideas, Wdr1, Map3k14, Zfp408, Snrnp200, 1810024B03Rik, Crebzf, Mpdu1, Bcl2l12, Stam2, Tcte3, Dynlt2a2, Dynlt2a3, Ermard, Tbck,
Aimp1, Dnttip1, Homer1, Fos, Zc3h15, Rexo1, Pak1ip1, Abi2, Ndufs1, Eef1b2, Supt4a, Arid3b, Hjurp, A730008H23Rik, Egr2, Tut7, Rpl32, Rps29, Fancd2, Emc3, Fzd2, Ctdsp2, Letmd1, Cherp, Srek1,
Bdp1, Phkb, Micos13, Itfg1, Sirt6, Ankrd24, Ermardl1, Zcwpw2, Azi2, Cct8, Erlin2, Mcl1, Vps26c, Nolc1, Ap4e1, Ppat, Paics, Exoc5, Ap5m1, Tfg, Atxn7l2, Ermardl2, Tnrc18, Gar1, Nagk,
Etfrf1, Dnai7, Arpc5l, 4930453N24Rik, Zfp865, Hmgxb3, Pdrg1, Uvssa, Hemk2, Tulp4, Srp19, Vmn2r4, Csgalnact2, Scrib, Bcl7b, Sec61a1, Psmd12, Tsga10, Minpp1, Rad1, Brix1, Msh3, Dhfr, Arhgef7, Ddx39b,
Phb2, Emg1, Hspe1, Hspd1, Bms1, Nbn, Chordc1, Adrm1, Atg7, Oxnad1, Dph3, Polr3h, Cdkn2aip, Patl1, Ints13, Fgfr1op2, Nme1, Ing1, Ccnt2, Mob4, Rpl30, Arpc2, Sf3b1, Brd7, Nras,
Lamtor3, Clptm1l, Snip1, Dnali1, Mydgf, Ptpn2, Garre1, Cdk11b, Fubp3, Mul1, Ccdc174, Mtmr2, Lima1, Bmp2k, Gspt1, Txnl4b, Dhx38, Sdcbp, Pyroxd1, Gtf3c2, Utp3, Mrpl52, Srf, Caap1, Zfp628,
Vcf1, Mtnap1, Ttpal, Tsnax, Pitpna, Usp32, Kdm5a, Actb, Sart3, Iscu, Pex2, Mief1, Thumpd3, Rubcn, Ralgapb, Csnk1g2, Mrps26, Snrpc, Ifnar1, Hnrnpd, Tex10, Ccdc171, Tbrg4, Otud6b, Atf1,
Vta1, Cox20, Rfc4, Prdm15, Raph1, Atp6v1e1, Tmem179b, Dpp8, Sf3b2, Atp6v0d1, Rab5if, D030056L22Rik, Mpp7, Birc6, Lonp2, Fam13b, BC003965, Trmt2a, Ranbp1, Prkacb, Pgap3, Ssbp1, Ublcp1, Zbtb9, Tmem198,
Chpf, Srd5a1, Pde12, Nsun2, Ndufa9, Vps11, Btaf1, Yeats4, Amn1, Pih1d2, Nkapd1, Caprin2, Arhgap11a, Endov, Tomm20, Ap1m1, Stk16, Glb1l, Prpf38a, Orc1, Sowahc, Septin10, Srsf5, Actr3, Lig4,
Mpg, Tfam, Rplp2, Zc3h3, Lsm5, Usp16, Ube2j2, Uba6, Timmdc1, Nsun6, Arl5b, Secisbp2, Ykt6, Pacs2, Tasor2, Insig2, Zfp384, Nip7, Cog8, Spg7, Wdr27, 1600012H06Rik, Vcpip1, Fbxw2, Zfp426,
Surf6, Immt, Mtmr6, Spdye4b, Rbak, Per2, Alkbh3, Akap10, Ankrd17, Rabif, Snrpe, Skic2, Nelfe, Cct2, Zfp869, Ube3c, Cap1, Wipi2, Slc35a1, Sh3gl1, Zkscan6, Smarcad1, Chmp6, Vamp3, Tcp1,
Mrpl18, Rtf2, Pank3, Tbpl1, Prdm2, Dnajc1, Ubr4, Sirt3, Psmd13, Sde2, Rbks, Babam2, Poc5, Dusp5, Tnpo3, Lrrc8a, Nup107, Arhgef12, Tnfrsf12a, Uspl1, Exd1, Chp1, Morc3, Coq3, Ube2f,
Sec24a, Tm2d1, Nsun3, Abhd10, Kxd1, Fzd1, Wdfy2, Slc25a32, Dcaf13, Usp8, Abhd13, Spata33, Chmp1a, Ap2b1, Znhit1, Plod3, Rpsa, Wdr53, Fbxo45, Lmbrd1, Sptlc1, Bcl2l1, Smurf1, Eif2s1, Atp6v1d,
Rpia, Emc7, Zfp655, Dcaf15, Tufm, Map3k6, 2810021J22Rik, Skp2, Lmbrd2, Cmc1, Rpl27, Kbtbd2, Malsu1, Htra2, Dcp1a, Zcrb1, Pphln1, Gatad1, Ska3, Mrpl57, Crcp, Arc, Itprid2, Palb2, Dctn5,
Rbm22, Orc4, Mbd5, Crem, Seh1l, Zkscan8, Med4, Rps3a1, Usp19, Lss, Ppib, Ddx18, Mettl25, Ccdc59, Stil, Napg, Iba57, Kdm7a, Axin1, Per1, Cstf3, Vps37b, Ep400, Zfp623, Copb2,
Tpk1, Cltc, Hsp90ab1, Naa35, Smg7, Sys1, Mapre1, Zfp668, Tagln2, Sf3b5, Ptpn23, Wdr45b, Ccdc142, Arf3, Ubl7, Mlf2, Gtf2a1, Vps52, Rps18, Dnai4, Mier1, Purb, Mrpl10, Lrrc46, Dr1,
Ubac2, Gfus, Epn1, Tdp1, Efcab11, Whr1, Dxo, Trim39, Ahi1, Rnf214, Pcsk7, Mterf1b, Sec13, Gtf2ird2, Anxa7, Uhmk1, Nol12, Mtmr14, Tm9sf2, Leng8, Smc6, Myl12b, Gen1, Zfp316, Ift140,
Cramp1, Mfsd8, Smarcd1, Xpo6, Arfip1, Mrpl58, Tmtc3, Haus6, Cep290, Trappc5, Osgepl1, Mtrr, Inafm2, Fastkd3, Exosc10, Tstd2, Ncbp1, Psmc2, Pdss1, Kyat1, Slc39a13, Fnta, Usp34, Bag6, Synrg,
Ddost, Rer1, Nudcd3, Morn1, Cops7a, Zfp560, Aftph, Utp15, Mon2, Josd2, Odad1, Atg101, Ankra2, Pold3, Cttn, Rpl26, Coro1c, Armc9, Smim14, Ube2n, Nopchap1, Setd6, Ap1b1, Tatdn2, Tprkb,
Nat8f1, Rbsn, Pfkm, Csnk1a1, Sspn, Ppp4r3b, Sec31a, Kdm3a, Zfp213, Senp1, Mms22l, Gtf2h3, Eif2b1, Nckap5l, Slc35e3, Clcn4, Mfap1b, Arhgdia, Mterf1a, Ttc14, Ddx10, Nsrp1, Atxn2l, Kmt2a, Gabpa,
Atp5pf, Pop7, Ino80e, Hirip3, Ccm2, C330018D20Rik, Ubxn8, Npm3, Tpt1, Tmed2, Prpf19, Prelid3b, Eif4e2, Isy1, Ncbp2, Ctdp1, Ncbp2as2, Asxl2, Gxylt1, Zc3h18, Ndc80, Ccdc97, Tm9sf3, Gmcl1, Wdr90,
Terf2, Ube2q1, Gmfb, Rita1, Ddx54, Ddx47, Ccdc9, Trp53rkb, Tmem138, Hspa4, Cyb561a3, Polrmt, Rraga, Abhd18, Scnm1, Lysmd1, Polg, Atg16l1, Timm10, Cog2, Trmt112, Prdx5, Ddx55, Adck2, Cep41,
Sirt7, Nub1, Esco1, Ube2d3, Bbs2, Eif1ad, Banf1, Sugct, Phf20l1, Mplkip, Usp12, Ergic3, 6430550D23Rik, Cdk13, Mob3a, Katna1, Izumo4, Kiz, C87436, Zfp787, Stambp, Thg1l, Rnpc3, Ing4, Phc1,
Mcrip1, Fam174a, Sfxn1, Trim44, Golga3, Fbxo22, Slx9, Myl12a, Herc4, Alkbh2, Prkab1, Tmem209, Ssmem1, Dguok, Aurkaip1, Thoc3, Sike1, Anxa6, Pdap1, Maff, Dnajc2, Bud31, 2410002F23Rik, Znhit6, Zfp729a,
Nudt9, Chmp5, Bag1, Zfp119b, Zgpat, Arfrp1, Map3k7, Cdc34, Acin1, 1700123O20Rik, Kctd5, Neurl4, 2810408A11Rik, Ippk, Zfyve16, Tada2b, Cfap184, Fastk, Dcun1d5, Mlec, Opa1, Hif1an, Cep63, Anapc13, Zscan12,
Etf1, Taf12, Serbp1, Dph6, Ssbp2, Rpl21, Rpl37, Thoc5, BC031181, Tent2, Phax, Aldh7a1, Zbtb11, Shprh, Shld1, Rplp1, Cenpu, Ptpn12, Ppip5k2, Gin1, Shoc2, Mcm10, Bbip1, Zfp335, Polr2j,
Bzw1, Kifap3, Sap30bp, Recql5, Gpatch8, Fbrsl1, Eri1, Znfx1, Unc50, Coa5, Opa3, Tfip11, Mvb12a, Gcn1, Slc15a4, Phf23, Arih2, Pars2, Ube4a, Fbf1, Ctnnbl1, Arhgef18, Zfp959, Slc35e1, Pfn1,
Mlycd, Tk2, Trnt1, Sgta, Mrpl21, Ighmbp2, Fkbp1a, Psme4, Dbnl, Btbd1, Anapc11, Alyref, Setd4, Jagn1, Mocs3, Dpm1, Cfap20, Pogz, Cdk7, Med7, Kat5, Hsp90aa1, Zfp112, Zfp277, Gpatch2l,
Dock4, Aacs, Sdhaf3, Slain2, Golga5, Kifc1, Spring1, Rnft2, Wdr41, Alyref2, Brap, Acad10, Arhgef11, Frmd6, Dhx34, Abracl, Txndc17, 4933427D14Rik, Ints4, Ubald1, Kifc5b, Pramel12, Clp1, Prkar1b, Parn,
Dnaaf5, Fam98a, Cbfa2t2, Spg11, Smarcc1, Arf4, Dpp9, Gtf3c4, Ddx31, Atxn2, Zscan29, Tmx1, Rmnd5b, Acbd5, Naa60, Ppp4c, Mea1, Lemd3, Klhdc3, Wdr76, Mfap1a, Cbr4, Nf1, Eif3f, Trmt5,
Slc38a6, Rnf216, Virma, Ttll4, Vma21, Donson, Daxx, Trmt44, Slc33a1, Fra10ac1, Zbtb45, Rab11a, Ddx50, Ap2s1, Polr3g, Med18, Mblac2, Gpank1, Csnk2b, Bcl10, Klhl20, Gtf2e2, Fam168b, Zfp59, Fbxw8,
Hacd2, Avl9, Rps12, Cep295, Ppp1r10, Mrps18b, Map2k7, Bloc1s4, Pomk, Flot2, Trappc8, Rrp8, Ilk, Zscan20, Smc1a, Ribc1, Acvr2a, Wasl, Vps16, Pced1a, Smim20, Rab1b, Med26, Lyrm1, Dcun1d3,
Sdhaf2, Mta2, Cpsf7, Ccp110, Ercc6, Plpbp, Mad2l1bp, Prkn, Pacrg, Ndufa10, Mapkapk5, Xrcc4, Tmem167, Trmt10a, Srfbp1, Pced1b, Mttp, Mrpl30, Mitd1, Dhx8, Amigo2, Dffb, Cep104, Rspry1, Chchd5,
Lsg1, Lrriq3, Fpgt, Cnbp, Ufsp2, Slc37a3, Rock1, Med11, Jrk, Cfap96, Ern1, Cant1, Wdr4, Adprh, Tmem87a, Ganc, Ncoa2, Ccdc91, Brpf1, Mbd2, Pierce2, Ccpg1, Tbp, Rfesd, Itgb1bp1,
Cpsf3, Tmem9b, Psen1, Mrpl40, Hira, Chmp3, Zfp24, Ubxn1, Ppih, Abcc10, Zfp653, Gmeb1, Zfp974, Ppil3, Nif3l1, Tox4, Rab2b, Nipbl, Atg5, Smap2, Mettl23, Atxn7l3b, Itm2c, Nelfa, Golm1,
Ncapg, Ddx5, Cox7a2, Cep95, Gabpb2, Cox5b, Stmp1, Tbccd1, Dnajb11, Tubg1, Retreg3, Ostc, Slc38a12, Nat9, Nup54, Zfp687, Lsm1, Cpt2, Bag4, Rnps1, Gabpb1, Arih1, Stard3, Thap7, Snx17,
Eif2b4, Mettl8, Dcaf17, Afg2a, Nudt6, Aspscr1, Recql, Prmt7, Golt1b, Vps29, Rad9b, Vezf1, Sdad1, Bfar, Hsbp1, Zbtb26, Usp42, Timm23, Rabgap1, Parg, Ocel1, Kif16b, Nup58, Zfp3, Wwtr1,
Gm5617, Gltp, Cpsf1, Thap4, Fbxl14, Atg4b, Xpo5, Top3b, Polh, Dnmt1, Rassf1, Pisd, Nufip1, Mcm7, Gpalpp1, Ap4m1, Srsf7, Tars1, Aven, Zbtb41, Dad1, Birc5, Abhd4, Sgo1, Hnrnpf,
F8a, Mon1b, Wwp2, Tbk1, Rpl15, Prorsd1, Nkiras1, Mad2l1, Pigm, Tmem161b, Sfpq, Prrg2, Nosip, Swi5, Golga2, Ccndbp1, Tmem39a, Rmp64, Fosb, Zfpl1, Diablo, Cdca5, Cdca4, Ythdf2, Vti1b,
Taf1a, Pick1, Kmt2b, Cct5, Atpsckmt, Twnk, Mrpl43, Slc61a1, Tdp2, Calu, Acot13, Klhl18, Kif9, Elac1, Cyth2, Vdac1, R3hcc1l, Gorasp2, Ddx24, Mrps18c, Helq, Ubqln4, Tsn, Lamtor2, Meaf6
